sulfide:quinone oxidoreductase activity
Schizosaccharomyces pombe, Gene Ontology annotations

Catalysis of the reaction: H2S (hydrogen sulfide) + a quinone = S0 (sulfane sulfur) + a hydroquinone.

Identifier: GO:0070224
Synonyms: sulfide-quinone reductase activity; sulphide:quinone oxidoreductase activity
Parent terms: is a oxidoreductase activity, acting on a sulfur group of donors, quinone or similar compound as acceptor
Aspect: molecular function
Evidence codes: IBA biological aspect of ancestor; IDA direct assay; IEA electronic annotation

Genes annotated directly (1):
- hmt2 (sulfide-quinone oxidoreductase): enables, IDA PMID:10224084; IBA; IEA
